microRNA set: GO0070402 nadph binding
Species: Mus musculus
Database: miEAA, miRWalk GO mature

microRNAs (2):
mmu-miR-124-3p mmu-miR-136-5p
